# Myelofibrosis

Organism: Homo sapiens
Source: Enrichr library Rare Diseases GeneRIF Gene Lists
Set type: genes associated with a disease
Resource: https://www.ncbi.nlm.nih.gov/gene/about-generif

Genes (204):
ABCC1 CALR TNFRSF11B ORAI3 SGK2 KRT7 HEMGN ORAI2 ETNK1 GDF15 IL7 MMP14 SELP OSM TGFB1 IL17A IL2RA SRSF2 MMP9 CXCL8 RARB TPO IGF1 CDKN2B-AS1 THPO
PML MIR494 ETV6 HMGA2 MYB VPS45 IL6 NBEAL2 PAOX SOCS1 BCR SOCS3 PRKCD MYOG CD177 SF3B1 LOX IL1B JAK3 SRC IL15 CBL KIT FGF2 LYN
SOCS6 CXCR1 PROM1 SPARC MMP8 U2AF1 NCR3 PDGFRA BMP7 CUX1 ZFPM1 MTHFR JAK1 HDAC9 MASTL HDAC11 P2RY12 IL13 LDHC F13A1 EPO MCAM STIM2 TNF LDHA
CDC25A MTOR TLR4 BCAM ABCG2 CEACAM8 NOL3 CD9 TRPC1 NFE2 NCR1 DIDO1 CXCL12 CXCR2 IDH1 ZEB2 FOXP1 GH1 TET2 EZH2 MS4A3 TP53 KLRK1 CXCL10 IFI27
VEGFA BRAF TRPC4 CRP CTNNB1 MIR34A ERCC2 CSF2 ABL1 STMN1 MED23 LOXL1 BCL2L1 DKK3 PTPN6 TERT FN1 SETBP1 WT1-AS NFE2L2 PRKCE BMP6 FKBP5 LGALS3 CXCR4
POSTN CALB2 F7 WT1 PDCD1 PDGFRB CD14 CEACAM6 MIR143 FLT3 IL4 BMP1 TEK JAK2 CD109 IFNG MMP13 L3MBTL1 NGFR ASXL1 NR3C1 STAT3 STIM1 EPOR IKZF1
CD274 ABCB1 SSBP2 FIP1L1 THBS1 SH2B3 MIR28 PIM1 CD34 LGALS1 LDHB BACH1 TAC1 PDGFB IL23A ITGB2 APCS CHI3L1 NAMPT MIR146B SLCO2A1 TIMP1 STAT5B EP300 ENG
PTH HMGXB4 LOXL2 CCL2 AURKA GATA1 NOG BAD IDH2 CEBPA STAT1 LCN2 PEPD RUNX1 PDGFA MDM2 MPL MEG3 BCL2L11 LTBP1 STAT5A DNMT3A MEFV HPSE MCL1
MPO NPM1 PRG2 ORAI1
